Organism: Mus musculus
Source: miEAA, Cellular miRNAome Highly expressed mature

microRNAs (11):
mmu-let-7c-5p mmu-let-7f-5p mmu-let-7i-5p mmu-miR-100-5p mmu-miR-127-3p mmu-miR-143-3p mmu-miR-21a-5p mmu-miR-22-3p mmu-miR-27a-3p mmu-miR-31-5p mmu-miR-99b-5p

microRNA set: Highly expressed in Smooth muscle cell coronary artery
